Organism: Rattus norvegicus
Source: miEAA, GO Annotations indirect mature

microRNAs (1):
rno-miR-29b-3p

microRNA set: intramembranous ossification (GO:0001957)
